# CEBPA (CCAAT enhancer binding protein alpha)

Organism: Homo sapiens
Source: ChEA3 tissue library, upper GI
Content: genes co-expressed with the factor in samples of this tissue

Co-expressed genes (300):
SRMS, EBI3, MS4A6E, KCNK13, RP3-341D10.1, RPL12P31, TCP1P1, MTCO1P28, DCANP1, CD74, AF228730.13, RP11-147K6.1, CCR2, RPL30P7, TPT1P10, CTB-60B18.23, PKD1L2, CTD-2396E7.7, C3AR1, NUTM1, TRPC5, RPS7P12, TIPE2, AC009091.1, GPBAR1,
LGMN, MNDA, AOAH, MAP3K8, SOX5P1, HLA-DPA1, RPL21P67, HLA-DRB4, RPS12P23, TTLL13, HLA-DRA, AC068657.2, RP11-24H1.1, RP11-501M7.1, RP11-43D4.2, RUBCNL, C19orf84, SAT1, FTLP2, CD300A, CEBPB, LILRB5, LACC1, LCP2, CTB-47B8.5,
SESN1, RPL12P41, PTPRC, C1QA, LAGE3P1, C1QB, RGS1, TAGAP, CYBB, SAMSN1, SPNS3, C1QC, GIMAP5, MERTK, MS4A7, AC092570.3, SMAP2, CST3, BMS1P16, ADAP2, AIF1, GRM1, RAB3D, MRPS30, HLA-DRB1,
ACSS2, MAFB, HLA-DRB3, AC091492.2, TLR4, DOK2, CD200R1, SH3TC1, RP11-15J10.1, STAB1, IL3RA, WBP1L, HLA-DQB1, VSIR, MPEG1, CD33, RGS2, PFKFB3, STXBP2, TNFRSF4, CHRNG, CXCL16, ACCS, CARD16, SRGN,
CD163L1, RNASE10, CXCL10, CITED4, RNPEPL1, EDEM1, GHDC, MOGAT1, HLA-DMB, SIGLEC7, NPL, NR1H3, RBBP6, HPCAL1, CDHR1, TST, RYR1, RPL23P10, TRAF3, ICOSLG, FRAT2, HS3ST6, NKRF, MARK2, CSF2RA,
FTL, ZDHHC11B, CCR1, SIGLEC9, PTPN6, NFKB1, DPEP2, RPL10AP2, ALAS1, PREX1, WAS, CLCN5, BICDL2, RNPEP, RP11-403P14.1, IRAK4, NAIP, U47924.6, CHPT1, CHP2, HLA-DMA, PTPN23, NFE2L3, ZNF603P, CDX2,
SLC40A1, GCC1, MYO9B, TRADD, AP5Z1, CHI3L2, RNASE6, LRRC25, ACSM2B, CAPN15, TRABD, TRIM11, LST1, ZNF219, NOTCH1, PDE4A, ABHD8, TYROBP, TAF4, EMILIN2, SIGLEC1, ARHGEF10L, RPL21P107, AC006445.7, LLGL2,
NMRK1, PLD4, ITGAM, GLTPD2, GATM, HSPB1, CSF1R, BAG3, NINJ2, EPB41L3, DGKQ, FOXN2, LAIR1, ZBTB7A, INPP5E, NEK8, TLR6, TSEN54, MYO7B, ABR, RASAL1, MYH14, RP11-471B18.1, CD14, AMN,
FCER1G, JAML, SHE, ACAP3, HS3ST4, GADD45A, NUAK2, SOWAHA, DNAJA4, IL10RA, WWP1, IKZF1, RP11-685B14.1, CDX1, STK11, ZNF511-PRAP1, ZSCAN29, SLC33A2, CD53, PLEKHG6, RTBDN, AC073464.4, AC083875.2, ETS2, RP11-426L16.10,
AC026369.1, GPT, NRARP, REPS2, XAB2, RP11-444J21.2, AC129492.1, GRAPL, HMGB1P26, CASQ1, GAK, COX6CP3, MUC2, DUSP8P2, SLC16A12, AC009303.3, ARRDC2, SLC6A7, H4C13, KRT18P27, HRH2, EPPK1, OTULINL, CNOT12, PVRIG2P,
TPCN2, RP11-421N8.1, KNOP1P5, APBA3, GGT6, ANKRD30BL, SLC6A4, LIMK2, TRIM34, MNT, LRCH4, MYO1D, FCGBP, ADCY6, URAD, TJP3, GAL3ST2, RP11-47A17.2, TNIP2, AC017028.1, NCF1B, RXFP4, PFKL, RP11-434H6.2, PDE9A,
ELOA2, ESRRA, NXPE1, PRB1, RP11-578F21.6, ZNF965P, CHAT, C17orf100, ATOH1, GNG7, HIRAP1, MYO1A, CUL9, CMKLR1, SPI1, AIFM3, SPSB2, RPS3P2, RP11-382N13.3, CFTR, AC024060.1, TMEM238, TMEM72, CCDC92B, WNK2
